Organism: Homo sapiens
Source: GenCC gene-disease validity submissions

Genes (1):
- ADAM17 (ADAM metallopeptidase domain 17): supportive (autosomal recessive, Orphanet) PMID:22010916

Disease: neonatal inflammatory skin and bowel disease
Identifier: MONDO:0017411
